Lmx1b (LIM homeobox transcription factor 1 beta)
Mus musculus, TransmiR v3, literature

Activated microRNAs (1):
- mmu-mir-135a-2: PMID 24348261
